Gene set: hsa-miR-324-3p
Species: Homo sapiens
Database: Harmonizome dataset TargetScan Predicted Nonconserved microRNA Targets
Link: http://www.targetscan.org/cgi-bin/targetscan/vert_70/targetscan.cgi?mirg=hsa-miR-324-3p
Set type: microRNA
Association: target gene-microRNA associations predicted using nonconserved miRNA seed sequences
Measurement: association by computational motif search

Genes (672):
RYK, TRIM16, ABCG1, HEATR6, PPP4R4, ASF1A, CALHM5, MXI1, SELE, MUC16, ARMC7, DERL3, OTUD3, DUSP1, UVRAG, ANKRD52, COPZ1, C20orf202, BORA, ZNF585B, AOC1, IL17A, BSCL2, PCTP, ARHGAP25,
BICD2, ESAM, WDFY3, TRIM27, REXO4, PRSS55, C1orf216, ZNF3, CLIC6, EFEMP2, AMACR, NAA35, ARL16, CCNK, DNAH17, CGREF1, TRANK1, CARINH, C8orf34, CCDC174, C22orf39, ADGRL4, ZSCAN23, GHITM, SDF2,
SKA3, BCL11A, WNK2, PYGO2, HNRNPA3, PDE3B, DEFB132, LRRC20, WDR5B, OGFOD2, GNAZ, ZNF347, AEBP1, NMRAL1, XPO6, PATZ1, EMC8, TPPP, EFR3B, TMEM132C, WWOX, LYSET, HCLS1, APBB1, ENAM,
NOX5, EI24, HECW1, TMBIM1, MYOM3, STYXL2, PIP4P1, DIABLO, FAAH, ITGAX, GALNT16, SAP18, SPMIP6, KCNS1, LAMB3, EDN3, DRC8, CAMKV, ZBTB7B, DEPDC5, CSAD, INTS3, ARMH1, MYO1E, ZMYM2,
ETV5, SEMA4A, ETV4, FOXF2, GATD1, ZNF518B, DSCR4, MYL9, KIF5C, SMLR1, GRID2IP, ULK1, DCAF15, GLB1L2, PRRX2, TMEM67, PNMA3, ICAM4, RELB, FKRP, GPX4, TRPV6, CHRNA2, KLHL22, MYO19,
C16orf90, CELSR3, RNFT2, UMODL1, ZBTB12, SNX22, THRA, ADAM33, CYP19A1, GPAM, AFDN, ENDOV, IL10RA, RHEBL1, IP6K2, BLCAP, GGA1, FYB1, HHIPL1, STARD9, DZIP1L, SPATA20, DOK1, LARGE2, SLC5A10,
FEM1C, PHF1, SETD4, WDR7, STRN, YKT6, PROSER3, CYP4F11, NCAPH2, DSC1, IL13, KIAA1328, RAB11FIP3, CRHR1, UBN1, ZFTRAF1, TTYH1, SMC1A, RITA1, OLIG3, TNFRSF11A, RPRD1A, HYCC1, NUPR1, MYDGF,
PAEP, LRFN4, NEU4, RBM15B, MUC13, SPTBN2, GANC, AP4S1, FRZB, TMUB1, ATAD3B, STK33, MYBL2, USP19, CDC25A, PIEZO2, HAUS6, ZFR2, DPY19L3, SLC25A44, ZNF25, SELENOW, TFAP2E, RICTOR, POLR3H,
EME1, ACAD8, SPTLC3, JTB, TOR1AIP2, LGI4, PNMA5, SND1, ASIC1, PKDCC, SLC25A29, PPP5C, SH3RF3, PDE7B, MMP28, ARHGEF4, IGLON5, CDX1, PEX14, ZNF763, KLF17, RHBDF2, TNFRSF8, WNT3A, NOL10,
PFDN1, MMP15, DNMT3B, ZNF341, FAM53A, MAFF, KCNH3, POU3F2, SDC3, AP5B1, TRH, LINC03040, SCML4, ID4, CACNG2, RNF121, C1QL4, ATP11AUN, HSPA9, L3MBTL3, FCMR, SPATA31H1, ADGRG5, ASPNAT, ATP6V1E1,
CNIH2, FFAR3, DOHH, ELFN1, LSG1, ERCC1, PRPF38A, CDH15, ARHGAP10, ANKS1A, TMEM105, ARFRP1, SERBP1, PLBD2, LGI2, A4GALT, RIC1, IL34, PGP, EGLN3, FLNC, OTUD7B, SCD5, FXN, RIF1,
TNFRSF12A, UCN, MUC5B, TEC, ST8SIA5, FOXRED2, ADAMTSL2, ALDH3A2, RBBP9, VGLL4, FBXO46, MAPKAPK2, PPP1R13B, FBXO40, MLC1, TMEM18, MAN2B1, SAPCD2, LZTR1, MDGA1, ZNF385C, TMEM129, ARRB1, SCRT1, TUB,
ARHGAP11A, PDRG1, ABCB9, SAR1A, SBF1, KLK2, LIMD2, MYO1B, ABR, HES6, RAB37, RAB5C, VWA1, PTAFR, INTS6, CABP4, USP47, RPS24, ABCC12, VSTM4, GSG1L, COX6B2, HDAC11, SLC34A2, PTPN5,
NLRC3, KSR2, APLNR, ITPK1, CADM1, CPEB1, MOK, RAB11FIP1, GABRA4, SLC38A12, KY, SFXN5, PRKN, ZNF780B, MYLK2, CD6, LEPROTL1, PEX19, PEX10, CAPRIN1, MIGA2, PNPLA5, PNPLA4, LAIR1, SMIM3,
KCNMA1, INPP5E, CD247, CHST14, GBGT1, CBARP, ADCY2, KRT77, PAGR1, FAT2, TRPC1, CYTH3, HTRA3, GPR107, RALGAPA2, PDS5A, DNALI1, CACHD1, TM7SF3, LCNL1, L1CAM, HRH1, HMGCLL1, ADGRA2, SLC12A7,
FNDC10, CARD14, ZBTB8B, ZER1, GRIN1, RABL6, CEACAM19, LRP11, RPA1, UBFD1, TBCEL, ALPK3, TNFRSF10D, OGA, RIMS3, PHB1, HES2, UPF1, LMOD3, KANSL2, HELZ, SURF6, HES7, HIC2, MRPL19,
CYGB, POLR1A, RHOF, RMDN3, AP1B1, PKNOX2, GRAMD4, FFAR4, FCER2, BORCS8, RHOBTB2, C11orf21, ACP3, C7orf57, ZNF350, C1QL1, EMC10, MCF2L, JADE3, TNFSF13B, GJA9, BRSK2, SRR, PPIL2, CLEC11A,
CDH5, JPH3, EXD2, MGAT3, NAA50, BRD4, KCTD15, KRTAP10-6, SV2A, PRMT2, DCAF8, TRUB2, THEM6, MEGF8, KCNK15, ETV6, SHISA7, NKAIN1, PLEKHG7, TOMM20, VANGL1, FUS, POF1B, IPMK, RBM27,
NRG2, STS, C2CD4C, PRPF38B, SLC33A1, DDAH1, ORMDL3, STK32B, ZNF395, ZBTB4, PARP6, SUPT6H, PLEKHG4, CALCRL, LYSMD1, TTLL12, CHST8, RBSN, EPM2AIP1, IL21R, SH3TC2, C1QTNF5, TATDN3, MIEF1, MFRP,
SLC52A3, SCRN1, CFAP97D1, SRGAP2, RNF149, ZSCAN9, SAMD3, GRIA1, SLC17A2, PLPP3, EIF5AL1, PLD1, MMP24, KCNA6, NADK2, GPIHBP1, RASL10B, DCX, MAP2K3, ATP8B2, GCC1, PGAP4, CRMP1, MMAA, CNNM1,
SRRM2, BTBD9, ARFIP2, C16orf82, GALNT10, NYX, WNK1, PPME1, YDJC, NDUFA11, ZNF576, AADACL3, UBAP1, FABP2, ZNF711, SMAD7, DACT1, KRABD5, MAK, DHCR24, ALS2CL, MFN2, TMLHE, CRTC1, LOXL2,
PRAMEF6, MYL10, ADD2, MED1, ZNF502, PSMF1, WBP1, ARL8A, CHID1, ATG7, OSBPL11, UPP2, SLC25A41, TOMM22, NHLRC4, SORCS1, FADD, CYP26B1, RPS5, GCNT1, STAT5A, SH2D1B, TRABD2A, PRAMEF11, TMEM185B,
DPH5, KIF7, DAGLA, ACACB, PDE4C, FOXRED1, HDAC5, DDI1, LEF1, VASH1, NEUROG2, AADACL4, DISC1, ZBTB47, LYNX1, SIRPB2, PRAMEF5, USP33, SNX10, NKX3-1, TFCP2L1, PRDM2, C5orf63, ATP8B3, IL17RA,
RETSAT, NOL6, TRPV3, ZBTB33, PLA2G4F, LILRA4, ZBTB39, GARIN6, FOXJ1, DLST, HNRNPC, RNF182, SLC29A2, HPSE2, RPUSD4, YARS1, ABCF1, SEC14L1, WDR89, SLC17A7, CIC, ZNF526, MINDY4, OTUD4, PNOC,
ECE2, CAPS, SPR, BICDL2, EXOC3-AS1, RPL27A, WFIKKN2, TMEM62, FOXO1, MYH14, PPM1H, KCNJ10, ZC3H4, MLPH, GMEB2, NAGPA, GPR45, TOMM40L, TMEM53, DNAJB8, DYNC1LI2, ADORA1, CXCR5, MRPL43, DHX34,
CSF2RB, COL21A1, ARMH3, ATP8B4, PRSS53, NAPB, LETM2, TOP3A, FBXL19, FAM221B, CHFR, SNPH, DENND5B, BCO2, GNAT1, RNF112, CUBN, MSN, FKBP7, PROCR, RALGPS1, PHYHIP, VASP, ZNF623, TREM1,
CD86, SLC22A12, CDK5RAP2, MRPS16, STRA13, ITSN1, TMEM50B, SYT12, TMEM86A, RBP1, IGDCC4, C1QTNF1, NPTX2, WDPCP, NR2C2AP, GCH1, LINC01205, KATNB1, ABTB2, GFER, RHOV, SCTR
